NONMMUG033469
Mus musculus, miEAA, NPInter precursor

microRNAs (3):
mmu-mir-150, mmu-mir-302a, mmu-mir-421
